# parallel fiber to Purkinje cell synapse

Organism: Sus scrofa
Source: Gene Ontology annotations
Aspect: cellular component
Evidence codes: IEA electronic annotation

An excitatory synapse formed by the parallel fibers of granule cells synapsing onto the dendrites of Purkinje cells.

Genes annotated directly: is active in, IEA (11):
CALB2, CNTN6, GRID2, GRID2IP, KCNJ3, KCNJ9, MGLL, PPFIA4, SPTBN2, SUSD4, TMEM240

Identifier: GO:0098688
Parent terms: is a excitatory synapse
